# ABarppaap

Organism: Caenorhabditis elegans
Source: WormBase anatomy annotations

embryonic cell

Genes expressed here (5):
- egl-18 (Putative transcription factor egl-18): WBPaper00004833
- elt-6 (Transcription factor elt-6): WBPaper00040986; WBPaper00004833
- hcp-3 (Histone H3-like centromeric protein hcp-3): uncertain, WBPaper00005281
- hlh-2 (Helix-loop-helix protein hlh-2): WBPaper00002826
- nhr-2 (Nuclear hormone receptor family member nhr-2): uncertain, WBPaper00002779

Genes expressed here: WBPaper00040986 (23):
attf-2, C25D7.10, cdc-5L, ceh-21, die-1, dpl-1, eef-1A.1, fkh-4, madf-10, nfyb-1, nhr-171, nhr-25, nhr-49, nhr-68, pbrm-1, R144.3, rbm-26, saeg-2, sdz-28, sma-9, sup-37, T22C8.3, tbx-8

Identifier: WBbt:0006053
Parent terms: is a embryonic cell
